Organism: Mus musculus
Source: miEAA, miRWalk Pathways mature

microRNAs (1):
mmu-miR-149-5p

microRNA set: mmu00780 Biotin metabolism
